Organism: Homo sapiens
Source: Enrichr library Tabula Sapiens
Set type: marker genes of a cell type
Resource: https://tabula-sapiens-portal.ds.czbiohub.org/

Genes (100):
- CCL4 (C-C motif chemokine ligand 4)
- RPL15 (ribosomal protein L15)
- RPL34 (ribosomal protein L34)
- RPL3 (ribosomal protein L3)
- FTL (ferritin light chain)
- RPS15A (ribosomal protein S15a)
- RPS21 (ribosomal protein S21)
- RPS14 (ribosomal protein S14)
- RPS5 (ribosomal protein S5)
- RPL35A (ribosomal protein L35a)
- RPL12 (ribosomal protein L12)
- B2M (beta-2-microglobulin)
- RPL30 (ribosomal protein L30)
- PRB4 (proline rich protein BstNI subfamily 4)
- PRB3 (proline rich protein BstNI subfamily 3)
- RPS23 (ribosomal protein S23)
- RPS3 (ribosomal protein S3)
- RPS8 (ribosomal protein S8)
- RPS16 (ribosomal protein S16)
- MT-ND3 (mitochondrially encoded NADH dehydrogenase 3)
- FOS (Fos proto-oncogene, AP-1 transcription factor subunit)
- UBA52 (ubiquitin A-52 residue ribosomal protein fusion product 1)
- HSP90AA1 (heat shock protein 90 alpha family class A member 1)
- RPS20 (ribosomal protein S20)
- KLF6 (KLF transcription factor 6)
- MT-CO1 (mitochondrially encoded cytochrome c oxidase I)
- RPL5 (ribosomal protein L5)
- RPS19 (ribosomal protein S19)
- RPL36 (ribosomal protein L36)
- MT-CYB (mitochondrially encoded cytochrome b)
- RPS7 (ribosomal protein S7)
- RPL11 (ribosomal protein L11)
- RPS3A (ribosomal protein S3A)
- RPS15 (ribosomal protein S15)
- RPL28 (ribosomal protein L28)
- RPS4X (ribosomal protein S4 X-linked)
- TPT1 (tumor protein, translationally-controlled 1)
- RACK1 (receptor for activated C kinase 1)
- RPS2 (ribosomal protein S2)
- CA6 (carbonic anhydrase 6)
- TMSB10 (thymosin beta 10)
- RPL14 (ribosomal protein L14)
- RPS13 (ribosomal protein S13)
- ZG16B (zymogen granule protein 16B)
- TSC22D3 (TSC22 domain family member 3)
- EEF1A1 (eukaryotic translation elongation factor 1 alpha 1)
- RPL8 (ribosomal protein L8)
- SMR3B (submaxillary gland androgen regulated protein 3B)
- HTN3 (histatin 3)
- RPL29 (ribosomal protein L29)
- MT-ND5 (mitochondrially encoded NADH dehydrogenase 5)
- HTN1 (histatin 1)
- RPL18 (ribosomal protein L18)
- MT-ND2 (mitochondrially encoded NADH dehydrogenase 2)
- RPL9 (ribosomal protein L9)
- MT-ATP6 (mitochondrially encoded ATP synthase 6)
- RPS27 (ribosomal protein S27)
- JUN (Jun proto-oncogene, AP-1 transcription factor subunit)
- TXNIP (thioredoxin interacting protein)
- RPL41 (ribosomal protein L41)
- RPL21 (ribosomal protein L21)
- RPLP2 (ribosomal protein lateral stalk subunit P2)
- RPLP1 (ribosomal protein lateral stalk subunit P1)
- RPS28 (ribosomal protein S28)
- RPL7A (ribosomal protein L7a)
- CXCR4 (C-X-C motif chemokine receptor 4)
- RPL37A (ribosomal protein L37a)
- EIF1 (eukaryotic translation initiation factor 1)
- PRH1 (proline rich protein HaeIII subfamily 1)
- RPL13A (ribosomal protein L13a)
- RPL37 (ribosomal protein L37)
- RPS9 (ribosomal protein S9)
- IL7R (interleukin 7 receptor)
- RPS27A (ribosomal protein S27a)
- RPL23A (ribosomal protein L23a)
- RPS18 (ribosomal protein S18)
- BTG1 (BTG anti-proliferation factor 1)
- MT-CO3 (mitochondrially encoded cytochrome c oxidase III)
- FAU (FAU ubiquitin like and ribosomal protein S30 fusion)
- RPL35 (ribosomal protein L35)
- MT-ND1 (mitochondrially encoded NADH dehydrogenase 1)
- TMSB4X (thymosin beta 4 X-linked)
- RPL10A (ribosomal protein L10a)
- RPS29 (ribosomal protein S29)
- RPL6 (ribosomal protein L6)
- RPL38 (ribosomal protein L38)
- ZFP36L2 (ZFP36 like 2 zinc finger CCCH-type)
- RPS11 (ribosomal protein S11)
- RPSA (ribosomal protein SA)
- JUND (JunD proto-oncogene, AP-1 transcription factor subunit)
- RPL32 (ribosomal protein L32)
- RPL39 (ribosomal protein L39)
- PTMA (prothymosin alpha)
- STATH (statherin)
- MT-CO2 (mitochondrially encoded cytochrome c oxidase II)
- RPS24 (ribosomal protein S24)
- MT-ND4 (mitochondrially encoded NADH dehydrogenase 4)
- RPS6 (ribosomal protein S6)
- RPL19 (ribosomal protein L19)
- RPL18A (ribosomal protein L18a)

Gene set: Salivary Gland-cd8-positive, Alpha-Beta T Cell
